Organism: Homo sapiens
Source: Enrichr library Rummagene signatures
Set type: gene sets mined from supplementary tables of open-access papers
Resource: https://rummagene.com/

Labelled up (587):
GTF3C1, CHP1, ATP2A2, ABR, RHPN1, CHST1, FLII, STAT3, NACAD, ZC3H7B, ZBTB7A, LAIR1, PNPLA2, PLA2G15, PFKFB3, AHNAK, PRKCA, AKAP17A, MAP4K4, PALD1, SORBS1, PPP6R1, ATG9A, INTS1, PLD2,
ADAM15, ARHGEF10L, MED15, PXN, CYB5R3, TNFRSF1B, RHBDF2, DHCR24, KIAA0319L, WDR1, SREBF1, NAGA, TOM1L2, TFE3, IPO13, PARP14, SERINC3, HK1, MAVS, GNAI2, MAP7D1, HEPH, RAPGEF1, HCFC1, MAN2B1,
APOL2, FLNA, ITGAX, MYOF, NUDT16, PSAP, OTUD5, NACC2, INPP5D, MVP, NUMA1, SPRYD3, SMPD1, TOLLIP, MERTK, SORL1, TIMP2, SCARA3, APBB1IP, SAMD4B, CMTM4, EPB41L2, PTAFR, ARHGAP23, SASH1,
MT-CYB, ITGB4, STIM1, GBA1, GM2A, MEF2A, WIPF2, MBOAT7, PFKFB2, PLCD3, CIC, TGFB1, SH3PXD2B, MAP1S, APOL1, TPPP, SLC25A28, ANKRD52, FBRS, MFN2, BLTP2, ZDHHC7, HSPG2, CYTH4, PTPRF,
ABCD1, MPP1, KCTD2, PNPLA6, TYK2, SMARCA2, ATP13A2, PADI2, PARP10, HDAC11, CAPN2, ARHGAP45, SLC7A8, WDR81, MT-CO2, KCNAB2, G6PD, SELENON, MTSS2, UNC5B, SEMA3B, PARM1, PLBD2, MICALL2, WBP2,
ACO2, KIF1C, MAFK, UBE2G2, GOLGB1, PICALM, TAPBP, SLC27A1, CHST6, DDX42, TBC1D5, SYK, LAMA5, SYNM, TRABD, DCTN1, CSF1, MAP3K6, PLCB2, FERMT3, ARHGAP1, PLXDC2, LMTK1, LZTS3, MT-ND1,
PIP5K1C, SLC15A3, NDST1, ATRN, DHX38, CD93, GSN, ABCA2, WASF2, ATP9A, PLXNA1, VPS39, TUBGCP6, MAP4, LGALS9C, FNBP1, DNAJC5, ANKRD40, ARRDC2, AGFG2, NPLOC4, HCLS1, C3AR1, OGDH, ANK2,
DIAPH1, TBC1D10B, NMT1, TCIRG1, MFSD1, COL5A3, MT-ND4L, RAP2B, PLD3, KLHL21, THBS2, TLN1, CNOT12, ZBTB47, PPARD, GRB2, HLA-DOA, EGR3, SBF1, MYO1F, TBC1D16, CDIPT, TGFBR2, TMEM94, ARSA,
CLCN7, CHST5, GAS7, SUN2, MGAT5, ABCA3, PC, NRBP2, CTSD, LARP1, IFNAR1, ENG, MT-ND4, ATP1A1, MT-CO3, PINK1, PI4KA, EPHX1, BHLHE41, ITGAM, CHST15, ZNFX1, ETS2, KIF1A, MAFB,
WAS, WNK1, CABIN1, FHIP2B, CD37, C4B, SLC2A5, GAS2L1, LGALS9, ALAD, VPS18, ANKH, SCRIB, TMEM127, TUG1, LGALS9B, LAMP1, CADM3, IL4R, SLC12A7, FAM53B, NFIC, HMGXB3, MAFG, PDGFB,
MFSD12, RAB36, SYVN1, ARNT2, MT-CO1, MPRIP, PIEZO1, ZMIZ1, RAB11FIP5, SUSD6, EIF4G1, TBC1D9B, TTC7A, SFXN5, ESYT2, LRP1, LAMB2, GPAA1, HIPK1, MEF2D, A2M, PLXNB2, ADAR, HPS1, HEG1,
SIRPA, IL17RA, ALOX5, GPAT4, NACC1, POLR2A, MCM3AP, NR1D1, CAPN1, ARHGAP4, GNAO1, MAST3, ZNF703, BCL6, ZBTB4, XPO6, ARAP1, CD99L2, GBF1, LYNX1, DUSP3, HGS, SEC16A, MRTFA, PTPN23,
MAN2B2, ARHGEF1, CXCL16, GPRC5B, PRKCD, EPB41L1, SLC41A1, PRRC2A, COL8A1, GRN, GPR37, MGAT4B, RETSAT, SLC9A1, LSS, ABLIM1, VCL, MAP1B, EIF4G3, SOD3, ITPKB, BAIAP3, IRAK1, HIPK2, NFE2L1,
SCAMP4, PTPN18, CLUH, SLC11A1, FMNL1, HS6ST1, SGSM2, RUBCN, SON, TP53INP2, EHBP1L1, LENG8, ZNF385A, LHFPL2, APC2, ACTN4, PDXK, MT-ND5, CASKIN2, PIGQ, TEX261, EML3, FAM234A, MYH9, SLCO2B1,
SLC23A2, FAM120A, KIFC2, CSF1R, AXL, EHD3, MSN, TNRC18, AHDC1, SKI, EPB41L3, LRRC25, DYNLL2, C4A, NCKIPSD, FCGBP, TRIM8, UBA7, PLEC, UPF1, PTPN1, EEIG1, MLEC, MT-ATP6, PTK2B,
BICD2, AGPAT3, RNASET2, SAMHD1, CRB2, SRRM2, MGLL, GAA, SUPT6H, HUWE1, SLC12A4, ARHGEF17, VPS9D1, MLLT6, FAM167A, TMEM184B, PTPN6, GORASP1, SORT1, ARHGAP30, RENBP, MINK1, SLC38A10, TPP1, C3,
TAF1C, TAOK2, MAPK3, MGRN1, MT-ATP8, SPOCK2, SQSTM1, FLNB, MT-ND2, ZMIZ2, TNS1, SRCAP, CYFIP1, RAB11FIP3, TRIM14, ZKSCAN1, LPIN2, LAIR2, LYNX1-SLURP2, WFS1, LRP10, DENND11, NCOR2, TGOLN2, CLSTN1,
KIAA0513, SPTBN1, LTBP3, IL13RA1, MYO1C, PPP1R9B, SH2B3, MAN2A2, SLC35F6, SIPA1, ASPNAT, ZBTB7B, NISCH, ERAP1, FOSL2, LASP1, SRF, DAB2, MEGF8, CSK, LCP1, MACF1, TCF25, CHST3, PACS2,
PRKAR1A, TRIM56, ANXA11, PACS1, MAF, CELSR2, NCKAP1L, H6PD, CBX6, HGSNAT, CNTNAP1, CAST, EFCAB14, SLC25A22, ABHD2, DEF6, SLC4A3, DYNC1H1, OGFR, C4B_2, CDV3, BACE1, RNPEPL1, VWF, LMF2,
LIMK2, KIAA0930, BCL2L2, PLXNB3, ATP6V0A1, RNF44, KIF13B, RIPOR1, FURIN, PITPNM1, MAPK8IP3, MAP1A, AP1B1, CTSZ, PLEKHO2, TK2, PLXND1, CD4, PTPN13, SLC75A1, MOB3A, LTBP2, KIF3B, PLEKHM2, BAG3,
HCK, SPATA20, NEO1, SLC38A12, CD74, IL10RA, HDLBP, ARHGEF4, SIN3B, TACC1, BHLHE40, CTSA, SCAMP2, GRIPAP1, GRK2, STAT2, MRAS, WDTC1, IFFO1, PGAP6, CDK18, INPPL1, NCDN, ATN1, CDIP1,
ITGB2, PFKL, TMEM175, TPCN1, SMG5, HPCAL1, SCAP, MT-ND6, SLC48A1, PI4K2A, PARP3, NCOA1, KLF13, TMEM63A, MADD, DST, TEX2, TRAPPC14, ESYT1, SEC14L1, MAPKAPK2, RPS6KA4, IQSEC1, SNPH, SPTAN1,
PCNX3, TGM2, TMEM109, ST6GAL1, MAP3K5, TNK2, GLDN, GALNT10, CDC42BPB, STAB1, CAMTA2, LPAR5, MPEG1, GRINA, SLC43A2, ZHX3, GLG1, SEPTIN8, SORBS3, SPI1, BIN1, GRAMD4, MYRF, AKAP17BP, ILRUN,
DPYSL2, GGT5, MAN1C1, ECE1, VSIR, CSNK1D, CSF3R, ITGB5, CYBB, CTTN, TBC1D1, SELPLG

Set: PMC7075451-Table 3.XLSX-Up-DEGs-Upregulated Differentially Expressed Genes In RM2 Subgroup
Study: PMC7075451
